# primary spontaneous pneumothorax

Organism: Rattus norvegicus
Source: Rat Genome Database disease ontology annotations
Evidence codes: ISO sequence orthology

A pneumothorax that is characterized by an abnormal accumulation of air in the space between the lungs and the chest cavity that can result in the partial or complete collapse of a lung.

Genes annotated directly (1):
- Flcn (folliculin): ISO from OMIM; ISO from ClinVar PMID:12204536

Identifier: DOID:0080218
Synonyms: familial spontaneous pneumothorax
Parent terms: is a pneumothorax
